# Shwachman-Diamond syndrome

Organism: Homo sapiens
Source: Alliance of Genome Resources disease annotations
Evidence codes: IAGP association of genotype and phenotype; IEA electronic annotation

A syndrome characterized by exocrine pancreatic insufficiency, bone marrow failure and skeletal abnormalities.

Associated genes (7):
- SRP54 (signal recognition particle 54): implicated via orthology, IEA based on srp54 (Dre)
- PES1 (pescadillo ribosomal biogenesis factor 1): implicated via orthology, IEA based on pes1 (Dre)
- EFL1 (elongation factor like GTPase 1): implicated via orthology, IEA based on RIA1 (Sce) | implicated, IAGP
- EIF6 (eukaryotic translation initiation factor 6): implicated via orthology, IEA based on TIF6 (Sce)
- RPL3 (ribosomal protein L3): implicated via orthology, IEA based on rpl3 (Dre)
- SERPINI2 (serpin family I member 2): implicated via orthology, IEA based on Serpini2 (Mmu)
- SBDS (SBDS ribosome maturation factor): implicated via orthology, IEA based on SDO1 (Sce), Sbds (Dme), Sbds (Mmu), sbds (Dre) | implicated, IAGP PMID:12496757; IAGP

Identifier: DOID:0060479
Synonyms: congenital lipomatosis of pancreas; metaphyseal chondrodysplasia, Shwachman type; pancreatic insufficiency and bone marrow dysfunction; SDS; SDS1; Shwachman-Bodian-Diamond syndrome
Parent terms: is a metaphyseal dysplasia; is a exocrine pancreatic insufficiency; is a lipomatosis; is a Congenital Bone Marrow Failure Syndromes
